ESCRT II complex
Schizosaccharomyces pombe, Gene Ontology annotations

An endosomal sorting complex required for transport and functions downstream of ESCRT I complex. It consists of the class E vacuolar protein sorting (Vps) proteins and is required for the membrane recruitment of ESCRT III complex and binds to ubiquitinated cargoes.

Identifier: GO:0000814
Parent terms: is a ESCRT complex; is a membrane protein complex; part of endosome membrane
Aspect: cellular component
Evidence codes: IBA biological aspect of ancestor; IEA electronic annotation

Genes annotated directly (3):
- dot2 (ESCRT-II subunit protein Dot2): part of, IEA; IBA
- vps25 (ESCRT-II subunit protein VPS25): part of, IEA; IBA
- vps36 (ESCRT-II subunit protein VPS36): part of, IEA; IBA
